Organism: Bos taurus
Source: Gene Ontology annotations
Aspect: molecular function
Evidence codes: IBA biological aspect of ancestor; IEA electronic annotation; ISS sequence or structural similarity

Genes annotated directly (2):
- ACKR1: enables, IBA
- ACKR4: enables, IEA; ISS

Genes annotated directly: enables, IEA (18):
ACKR2 CCR1 CCR10 CCR2 CCR3 CCR4 CCR5 CCR6 CCR7 CCR8 CCR9 CCRL2 CXCR3 CXCR4 CXCR6 LOC112443512 LOC529196 XCR1

Further genes annotated to more specific terms (7):
CX3CR1 CXCR1 CXCR2 CXCR5 GPR25 GPR75 MAS1

GO term: chemokine receptor activity
Combining with a chemokine, and transmitting the signal from one side of the membrane to the other to initiate a change in cell activity. Chemokines are a family of small chemotactic cytokines; their name is derived from their ability to induce directed chemotaxis in nearby responsive cells. All chemokines possess a number of conserved cysteine residues involved in intramolecular disulfide bond formation. Some chemokines are considered pro-inflammatory and can be induced during an immune response to recruit cells of the immune system to a site of infection, while others are considered homeostatic and are involved in controlling the migration of cells during normal processes of tissue maintenance or development. Chemokines are found in all vertebrates, some viruses and some bacteria.
Identifier: GO:0004950
Parent terms: is a G protein-coupled chemoattractant receptor activity; is a cytokine receptor activity
Child terms with annotated genes: C-C chemokine receptor activity (22); C-X-C chemokine receptor activity (7); C-X3-C chemokine receptor activity (1)
